Experiment (factor, cell type, genome): ZNF384 K562 HG19
Species: Homo sapiens
Database: ChEA3, ENCODE ChIP-seq library
Content: genes bound by the factor in one ENCODE ChIP-seq experiment

Putative targets (1843):
AAGAB, AARS1, AARS2, AATF, ABCA17P, ABCC5, ABCD1, ABCD4, ABHD13, ABHD2, ABI2, ABLIM3, ABO, ABR, ABRAXAS2, ABT1, ACAD10, ACAD9, ACADSB, ACAT2, ACOT8, ACOT9, ACP2, ACSF3, ACTL6B,
ACTR3, ACY1, ADAMTS3, ADAR, ADCK1, ADGRF3, ADGRL1, ADH5, ADPGK, ADPRS, AFG2A, AFMID, AGL, AGO1, AHCYL1, AHI1, AKIRIN1, ALAD, ALDOA, ALG10, ALG14, ALG2, ALG6, ALG9, ALKBH2,
ALKBH3, ALX4, AMDHD2, ANAPC13, ANAPC16, ANAPC4, ANGEL1, ANKEF1, ANKRD33B, ANKS3, ANP32A, AP1S1, AP2A2, AP3M1, AP3M2, AP4E1, AP5M1, APBB3, APLF, APLNR, APOBEC3B, APOBEC3C, APOO, APPBP2, AQR,
AREL1, ARF4, ARFGAP1, ARFGEF2, ARFRP1, ARG2, ARGLU1, ARHGAP24, ARHGAP39, ARHGAP5-AS1, ARHGDIA, ARL6IP5, ARL8B, ARMC10, ARMC7, ARMC8, ARPC1B, ARPC5, ARPP19, ARSK, ART5, ASAP1-IT1, ASB15, ASH2L, ASNSD1,
ASPSCR1, ASRGL1, ATF6, ATF7IP, ATF7IP2, ATG13, ATG4B, ATG4C, ATG7, ATL2, ATL3, ATP10D, ATP1A1-AS1, ATP5MC3, ATP5ME, ATP6V0B, ATP6V0C, ATP6V0E1, ATP6V1F, ATP6V1G2, ATP6V1H, ATPAF2, ATR, ATXN1, AURKAIP1,
AURKB, AZGP1, B3GAT3, B3GLCT, B3GNT2, B4GALNT1, BACH2, BAG4, BAK1, BBS10, BCAP29, BCAS4, BCKDHB, BCKDK, BCL2L2, BCL2L2-PABPN1, BCL6, BCOR, BET1, BICRA, BIN3, BIRC3, BIRC5, BLOC1S1, BMI1,
BMS1, BMS1P4, BNIP2, BNIP3, BRD8, BRF2, BRMS1, BRMS1L, BRWD1, BTBD1, BUB1, BUB1B, BUD23, BYSL, C1D, C1QBP, C1RL, CAD, CAGE1, CALB1, CALCOCO1, CALCOCO2, CALM1, CALR3, CALU,
CAMLG, CAND2, CANX, CAPN1, CAPZA2, CARD6, CARMIL1, CARS2, CASC2, CASC3, CASP2, CASP7, CAT, CATSPER4, CBFA2T3, CBS, CBX2, CBX4, CC2D2A, CCAR2, CCDC116, CCDC121, CCDC137, CCDC142, CCDC167,
CCDC18, CCDC24, CCDC25, CCDC71L, CCDC8, CCDC83, CCDC9, CCDC90B, CCNC, CCND3, CCNG1, CCNK, CCNT2, CCP110, CD274, CD33, CD46, CD55, CD68, CD80, CDADC1, CDC26, CDC27, CDC42, CDC42SE1,
CDC42SE2, CDCA4, CDCA5, CDCA7, CDK11A, CDK11B, CDKN2C, CDV3, CEBPA, CEBPZ, CELF1, CELSR3, CENPU, CEP120, CEP135, CEP43, CEP78, CEP83, CETN4P, CFAP184, CFAP263, CFAP36, CGRRF1, CHAF1B, CHCHD1,
CHCHD5, CHD6, CHTOP, CIAO1, CIAO2A, CIDEC, CKS2, CLASP1, CLCN7, CLEC16A, CLPP, CLTB, CLU, CMBL, CMTM3, CNGA1, CNIH1, CNNM2, CNOT2, CNOT4, CNOT7, CNOT9, COA5, COA8, COCH,
COG3, COG8, COIL, COL4A5, COMMD2, COMMD4, COPB1, COPB2, COPS3, COPS4, COPS7A, COPS7B, COQ3, COQ7, COX16, COX19, COX5A, COX8A, CPA6, CPD, CPEB3, CPSF1, CPSF3, CRACR2A, CRBN,
CREB3, CREBBP, CRELD1, CREM, CRLF3, CRTC2, CRYBB2P1, CSAG1, CSE1L, CSNK1G1, CST3, CTDSP1, CTIF, CTPS2, CTSC, CTSD, CTSH, CTU2, CUL3, CUL9, CUTC, CYB5R4, CYBRD1, CYLD, CYP3A5,
CYTOR, DBF4B, DCAF1, DCAF12, DCAF5, DCAKD, DCK, DCLRE1C, DCP1A, DCP2, DCTN1, DDHD2, DDIT3, DDOST, DDX19A, DDX23, DDX46, DDX47, DDX50, DDX51, DDX55, DDX59, DDX6, DEF6, DELE1,
DENND1B, DENND5A, DERL1, DESI1, DET1, DFFA, DGAT2, DGCR6, DGCR6L, DGKE, DHDDS, DHODH, DHRS1, DHRS3, DHRS7, DHX15, DHX33, DHX37, DHX40, DIP2B, DKKL1, DMAC2, DMAP1, DMXL2, DNAAF4-CCPG1,
DNAAF5, DNAJB6, DNAJC11, DNAJC14, DNAJC16, DNAJC19, DNAJC2, DNAJC8, DNMT1, DNMT3A, DNTTIP1, DOHH, DOK1, DPH3, DPH5, DPP3, DPY19L4, DRAP1, DRG1, DRG2, DSTYK, DTD1, DUS2, DUSP10, DUSP11,
DUSP13B, DVL2, DXO, DYNC1H1, DYNC2LI1, DYNLL1, DYRK3, DYSF, E2F3, E2F4, EAF2, EARS2, EBF1, ECD, ECE1, ECE2, ECI1, EDC4, EEF1A1, EEF1AKMT2, EEF2, EEFSEC, EFCAB7, EFNB1, EFR3A,
EGFL7, EHD2, EID2, EIF2B1, EIF2B4, EIF2D, EIF3E, EIF3K, EIF3L, EIF4A1, EIF4A2, EIF4B, EIF4EBP3, EIF4G2, EIF5, EIF6, EIPR1, ELAC1, ELL2, ELMOD3, ELOA, ELOF1, ELOVL3, ELOVL5, ELOVL6,
ELOVL7, EMP1, ENTREP3, EP400, EPB41, EPB41L5, EPHX2, EPN1, ERAP1, EREG, ERF, ERGIC3, ERI1, ERICH1, ERLIN2, ERMP1, ESAM, ESCO1, ETNK1, EXO1, EXOC2, EXOC5, EXOSC7, EXOSC8, EZH1,
FAABTP, FABP5P3, FADD, FAHD1, FAHD2A, FAM111A, FAM114A2, FAM117A, FAM131A, FAM13A, FAM149B1, FAM162A, FAM167A, FAM171A2, FAM43A, FANCB, FANCD2, FANCE, FARSA, FASN, FASTKD1, FASTKD2, FBF1, FBXL13, FBXL19-AS1,
FBXL20, FBXL8, FBXO21, FBXO24, FBXO28, FBXO31, FBXO34, FBXO5, FBXO7, FBXW8, FCF1, FEM1B, FERMT3, FGFBP3, FH, FHIP2A, FHOD1, FIBP, FITM2, FKBP10, FKBP2, FLCN, FLNB, FOXL2, FOXRED1,
FRA10AC1, FRAT1, FRS2, FSCN1, FTL, FTSJ1, FUNDC2, FUT4, FXR1, FYCO1, FYTTD1, FZD4, G0S2, G3BP2, G6PD, GAB1, GABRE, GALK2, GALNS, GALT, GANAB, GART, GATAD1, GATC, GBA1LP,
GCDH, GCHFR, GDAP2, GEMIN6, GEMIN7, GET1, GET3, GFER, GFM1, GGACT, GGNBP2, GIMAP2, GIMAP5, GIN1, GINS1, GINS2, GINS3, GIT2, GJC3, GK5, GLB1, GLB1L, GLCCI1, GLI4, GLO1,
GLOD4, GLRA1, GLRX3, GLT8D1, GLTP, GLUD2, GLYCTK, GMFB, GMPS, GNAI2, GNAS, GNG11, GNL2, GNPDA2, GNPNAT1, GOLGA4, GOLPH3L, GOPC, GORASP1, GPAA1, GPAM, GPATCH11, GPCPD1, GPR160, GPR63,
GRM1, GRN, GRPEL1, GRPEL2, GSS, GSTM4, GSTT1, GTF2H1, GTF3C3, GUF1, GULP1, GUSB, GUSBP11, GXYLT1, GYG1, GYPA, GYPB, GYPE, GYS1, H1-10, H1-10-AS1, H2AC13, H2AC17, H2AC6, H3-3B,
H3C1, H3C2, H4C1, H4C2, H4C9, HACD3, HADHA, HAGH, HARS1, HARS2, HAUS5, HAUS8, HCAR3, HDAC8, HDDC3, HDHD3, HDHD5-AS1, HEATR1, HECTD2, HELLS, HELQ, HEMK1, HEMK2, HES4, HIF1A,
HIGD1A, HINT3, HLF, HM13, HMG20A, HMGXB3, HMGXB4, HNRNPD, HNRNPH3, HNRNPU, HOMER1, HOXC10, HPS6, HS1BP3, HS3ST3A1, HSD17B11, HSD17B6, HSD3B7, HSF2BP, HSP90B1, HSPA13, HSPA9, HSPB1, HYCC1, IARS1,
IBTK, ICE2, IER3IP1, IFRD2, IFT56, IFT70A, IFT80, IGHMBP2, ILK, IMPA1, IMPACT, IMPDH2, ING3, INPP4A, INPP5F, INSIG1, INTS6L, IPMK, IPO11, IPO4, IPO7, IQCC, IRAG1-AS1, IRAK2, IRF9,
ISCU, ITGB3, JAK2, JDP2, JMJD4, JMJD8, JPT2, JUN, JUNB, KANSL2, KANSL3, KAT8, KBTBD3, KBTBD4, KCNT1, KCTD18, KCTD2, KCTD21, KCTD5, KCTD9, KDM5B, KDM8, KHNYN, KIAA0232, KIAA0753,
KIAA0825, KIF20A, KIF21A, KIF5B, KLC1, KLF10, KLHL12, KLHL17, KLHL26, KLHL7, KPNA1, KPNA5, KPTN, KRCC1, KRR1, KRT8, KRTCAP2, KTI12, KYAT1, L3MBTL2, LAMP2, LAMTOR2, LBH, LBX2, LCP1,
LDAF1, LDHA, LDHB, LEF1, LEMD2, LENG1, LEPR, LGALS12, LIN7B, LINC00115, LINC00221, LINC00471, LINC01530, LIPT1, LLPH, LMBRD2, LMNA, LMNB1, LONP2, LOXL3, LPCAT1, LPIN3, LRBA, LRGUK, LRP10,
LRP11, LRRC14, LRRC46, LRRC58, LRRC59, LRRC70, LRRC71, LRTOMT, LSM3, LSM6, LTBR, LTN1, LUC7L, LUC7L3, LY6K, LY96, LYAR, LYPLA1, MADD, MAGEA12, MAGT1, MAK, MAN1A1, MANBA, MANBAL,
MAP2K5, MAP3K1, MAP3K20, MAP4, MAPK6, MAPK8IP1, MAPKBP1, MARCHF5, MARCHF8, MARK3, MAT2A, MATCAP1, MATCAP2, MBD2, MBIP, MBLAC2, MBOAT4, MBTPS2, MCAT, MCCC1, MCIDAS, MCM3AP-AS1, MCM6, MCPH1, MEAK7,
MECOM, MED10, MED21, MED27, MED6, MED8, MED9, MEGF9, MEIS1, MEPCE, MEST, METTL14, METTL15, METTL18, METTL2A, METTL2B, METTL6, MFAP3, MFSD11, MGAT2, MGAT4B, MGST3, MICU2, MIEF2, MIIP,
MIOS, MIR2110, MIR22, MIR320A, MIR330, MIR3613, MIR3652, MIR3908, MIR3917, MIR4257, MIR4285, MIR4453HG, MIR4470, MIR4515, MIR484, MIR636, MIS18A, MITF, MKLN1, MKRN1, MLF1, MLLT11, MLXIPL, MMACHC, MNAT1,
MNX1, MOB3A, MOCS2, MOGAT3, MORN1, MORN2, MORN4, MPHOSPH6, MPP1, MPV17, MRM2, MRM3, MRPL12, MRPL15, MRPL18, MRPL2, MRPL21, MRPL22, MRPL3, MRPL37, MRPL38, MRPL39, MRPL42, MRPL44, MRPL45,
MRPL45P2, MRPL50, MRPL58, MRPL9, MRPS10, MRPS17, MRPS18A, MRPS2, MRPS24, MRPS25, MRPS30, MRPS31, MSH2, MSH6, MSRB2, MTCH1, MTDH, MTERF1, MTERF4, MTF2, MTFR1L, MTFR2, MTHFS, MTMR10, MTMR2,
MTMR6, MTX1, MUL1, MUS81, MXD1, MXD3, MXI1, MYH9, MYL4, MYLIP, MYO18A, MYO1D, MZT1, MZT2B, N4BP2L2, NAA20, NADK2, NADSYN1, NAE1, NAF1, NAIF1, NAMPT, NAP1L4, NARS2, NAT14,
NAT9, NBEAL2, NBPF10, NBR1, NCAPG2, NCDN, NDE1, NDOR1, NDUFA11, NDUFA13, NDUFA6, NDUFA7, NDUFAF1, NDUFAF3, NDUFAF4, NDUFB6, NDUFB7, NDUFS1, NDUFS3, NDUFV1, NECAP1, NECAP2, NEDD1, NEDD4, NEK8,
NELFCD, NEMP2, NEURL2, NEURL3, NFE2L2, NFKBIA, NFKBID, NFKBIL1, NHERF4, NIBAN1, NICN1, NIPAL3, NIPSNAP1, NKAP, NKAPP1, NKX2-5, NLE1, NMD3, NME1-NME2, NOA1, NOC4L, NOD1, NOL12, NOL9, NOM1,
NOP14, NOP2, NOP53, NOP58, NPHP4, NPLOC4, NPM3, NR1D2, NR1H2, NR2F2, NRBP1, NRDC, NRM, NSMAF, NSUN5, NT5C3A, NTHL1, NTMT1, NUBP2, NUCB1, NUDCD3, NUDT1, NUDT17, NUDT22, NUDT6,
NUP42, NUP54, NUP98, NXF1, OBI1, ODAD4, ODF2L, OGA, OGDH, OGFOD1, OGT, OPA1, OPN3, ORC4, ORMDL3, OS9, OSBPL5, OSBPL7, OSR2, OST4, OTUD4, OVCA2, OXR1, P2RX4, P2RY1,
PA2G4, PABIR2, PABPC1L, PABPC4, PAFAH1B2, PAFAH1B3, PAK6, PAM16, PAQR3, PARK7, PATZ1, PBK, PCBP1, PCDHB12, PDCD11, PDCD4, PDCD7, PDCL3, PDE3B, PDE4A, PDE4DIP, PDIA6, PDIK1L, PDSS2, PDZD9,
PELI1, PER2, PER3, PERP, PET117, PEX14, PEX16, PEX19, PEX7, PFDN5, PFKFB2, PGAP3, PHAX, PHB1, PHF13, PHF14, PHF21A, PHOSPHO1, PHYH, PIAS1, PIGC, PIGG, PIGH, PIGM, PIGT,
PIGW, PIH1D2, PIK3R1, PILRB, PIP4K2C, PIP4P2, PIP5K1A, PISD, PKD2L2, PKIG, PKN2, PKN3, PLAA, PLCL2, PLD3, PLK1, PLN, PLPBP, PLPP6, PMM2, PMS2P3, PNMA1, PNP, PNPLA4, PNRC1,
POC5, POFUT1, POGLUT3, POGZ, POLB, POLD3, POLDIP2, POLE2, POLR1C, POLR1E, POLR1F, POLR1H, POLR2B, POLR2C, POLR2D, POLR2M, POLR3D, POLR3GL, PON2, POP7, PPA2, PPAT, PPHLN1, PPM1E, PPM1F,
PPM1G, PPP1R12B, PPP1R15B, PPP2CB, PPP2R5A, PPP4R3A, PPP4R3B, PPP6C, PPWD1, PRDX2, PRECSIT, PRELID3A, PRIMPOL, PRKAA1, PRKAB2, PRKCG, PRKN, PRKRA, PRKRIP1, PRMT3, PRMT5, PRMT9, PRPF18, PRPF38B, PRPF6,
PRR14L, PRXL2B, PSMA3-AS1, PSMA7, PSMC1, PSMD12, PSMD3, PSMD7, PSMD8, PSMG4, PSPH, PSTPIP2, PTBP2, PTCD1, PTDSS2, PTPN18, PTTG1, PUS7, PVT1, PWWP2A, PXT1, PYGO2, QDPR, QKI, QPCTL,
QPRT, QTRT1, RAB12, RAB1A, RAB33B, RAB4A, RAB7A, RABGGTA, RAD18, RAD21, RAD21-AS1, RAD51C, RAD52, RAD54L, RADIL, RAG2, RANBP2, RAP1GDS1, RARS1, RASAL1, RASAL2, RBM19, RBM25, RBM3, RBM33,
RBM45, RBM4B, RBM5, RCC1, RCC1L, RCC2, RCCD1, RCE1, RDH11, RDX, RECQL, REEP5, RETSAT, REXO4, RFC2, RFX1, RGS10, RGS5, RGS9, RHOC, RILP, RIPK2, RLF, RMND5B, RNASEL,
RNASET2, RNF123, RNF125, RNF13, RNF130, RNF138, RNF141, RNF169, RNF19A, RNF2, RNF216, RNF216P1, RNF25, RNF26, RNF43, RNF7, RNFT2, RNMT, RORA, RP9P, RPAP1, RPE, RPF2, RPL29, RPL36,
RPL38, RPL39, RPL5, RPL9, RPLP1, RPP30, RPRD1A, RPRD1B, RPS15, RPS19, RPS20, RPS23, RPS26, RPS6KB2, RPUSD3, RPUSD4, RRM1, RRP15, RRP8, RSAD1, RSL1D1, RSL24D1, RSPH1, RTCA, RTL8C,
RTTN, RUFY1, RUNDC1, RUNX1, RWDD2A, RWDD3, SAAL1, SACK1D, SAGE1, SAMD4A, SAMM50, SAR1B, SAT1, SBDSP1, SCAP, SCG2, SCN3A, SCPEP1, SDAD1, SDCBP, SDF4, SEC13, SEC16A, SEC22A, SEC22B,
SEC23IP, SECISBP2L, SELENOK, SELENOT, SEM1, SEMA3G, SEMA7A, SENP2, SENP6, SEPTIN11, SEPTIN7P2, SERP1, SERPINB9, SERPINF1, SERPINH1, SERTAD1, SERTAD3, SESN2, SETX, SF3B2, SFPQ, SGO2, SGSM3, SH2D2A, SH3BGRL2,
SH3GLB1, SHF, SHMT2, SHQ1, SIKE1, SIRAL1, SIRT4, SIRT6, SIVA1, SKA1, SKAP2, SKIL, SLC11A2, SLC12A2-DT, SLC16A14, SLC1A5, SLC20A1, SLC23A2, SLC25A15, SLC25A16, SLC25A20, SLC25A27, SLC25A37, SLC25A51, SLC27A2,
SLC2A1, SLC30A10, SLC30A5, SLC30A6, SLC31A1, SLC35A2, SLC35B3, SLC35D1, SLC35E3, SLC38A6, SLC38A9, SLC3A2, SLC5A6, SLC66A1, SLC67A2, SLC7A5P2, SLC9A7P1, SLC9D1, SLF1, SLIRP, SMAD6, SMAP2, SMARCA5, SMG5, SMIM26,
SMTN, SNAR-G1, SNAR-G2, SNHG11, SNHG12, SNHG15, SNHG3, SNHG7, SNHG8, SNHG9, SNORA57, SNORD32A, SNRNP27, SNRNP48, SNRNP70, SNRPA1, SNRPB2, SNRPC, SNRPF, SNUPN, SNX19, SNX2, SNX9, SOAT1, SOCS3,
SOCS4, SORBS1, SOS1, SOX12, SPAG8, SPAST, SPATA12, SPATA20, SPATA7, SPCS2, SPDYC, SPECC1L, SPICE1, SPOPL, SPPL3, SPRYD4, SPRYD7, SPSB1, SPSB2, SQLE, SRD5A3, SREK1IP1, SRP14, SRPK1, SRPRA,
SRSF3, SRSF6, SS18L2, SSBP4, SSR1, SSR3, SSX1, ST20-MTHFS, ST3GAL5, ST7-AS1, STAG3L2, STAG3L3, STAR, STAT1, STEAP1, STIMATE, STIMATE-MUSTN1, STIP1, STK16, STK26, STK38L, STK4, STOML1, STRN3, STT3A,
STX18, STX6, STX7, SUMO1P1, SUN1, SUOX, SURF4, SUSD1, SUV39H2, SUZ12P1, SVOP, SWT1, SYAP1, SYK, SYT10, SZT2, TAB1, TACO1, TADA1, TAF1, TAF1C, TAF1L, TAF6, TAF8, TALDO1,
TAPT1-AS1, TBC1D12, TBCB, TBCD, TBCE, TBX1, TCEAL8, TCHP, TCP11L1, TCTA, TCTN3, TDG, TDP2, TDRKH, TEFM, TENT2, TERF2, TESC, TESMIN, TFIP11, TFPI, TGOLN2, THAP1, THAP9, THNSL1,
THRB, THUMPD1, TIGD1, TIMCC, TIMM10, TIMM13, TIMM8B, TIPARP, TJAP1, TM9SF1, TM9SF3, TM9SF4, TMBIM1, TMBIM6, TMC7, TMED1, TMED5, TMED7, TMED7-TICAM2, TMEM101, TMEM106C, TMEM126A, TMEM128, TMEM147, TMEM14B,
TMEM156, TMEM169, TMEM179B, TMEM184A, TMEM198B, TMEM203, TMEM208, TMEM216, TMEM222, TMEM223, TMEM231, TMEM33, TMEM51, TMEM53, TMEM59, TMEM62, TMEM65, TMEM70, TMEM79, TMEM86A, TMOD1, TMPO, TMSB4X, TNFAIP1, TNFAIP6,
TNFAIP8, TNFRSF10A, TNFRSF21, TNKS, TNKS2, TNPO1, TNS4, TOB2P1, TOMM22, TOMM40, TOMM6, TOMM70, TOR1A, TOR2A, TOR3A, TOX, TOX4, TP53, TP53BP1, TPCN1, TPD52L1, TPGS2, TPK1, TPMT, TPRA1,
TPRKB, TPST1, TPT1, TRAIP, TRAPPC11, TRAPPC4, TRERF1, TRIAP1, TRIM11, TRIM4, TRIM44, TRIM45, TRIM62, TRIM68, TRMT1L, TRMT2A, TRMT5, TRNAU1AP, TRPT1, TRPV2, TRUB1, TSC1, TSC22D4, TSLIG3B, TSPAN12,
TSPAN4, TTBK2, TTC12, TTC39B, TTC8, TTC9B, TTLL1, TTLL4, TTLL7, TUBA1C, TUBA4A, TUBB2A, TUBB4B, TUBE1, TUBGCP6, TUSC2, TUSC3, TXLNA, TXN2, TXNDC16, TXNDC17, TXNDC2, TXNDC9, TXNIP, TXNL1,
TXNRD2, TYRO3, TYW3, U2SURP, UAP1, UBA2, UBA6-DT, UBALD2, UBAP1, UBASH3A, UBE2D4, UBE2H, UBE2J2, UBE2V2, UBE3A, UBE3D, UBQLN2, UBR2, UBR3, UBXN2B, UBXN6, UFSP2, UGGT1, UGGT2, UHRF1,
ULK3, ULK4, UNC45A, UNC5B, UPP1, URB2, URGCP, USE1, USP15, USP18, USP19, USP2, USP21, USP30, USP33, USP4, UTP23, UTS2B, VAMP2, VASP, VAT1, VCF1, VCPKMT, VDAC2, VEZT,
VGF, VPS11, VPS25, VPS28, VPS37A, VPS37B, VPS4A, VPS50, VPS8, VTI1A, VTRNA1-3, WAC, WARS1, WARS2, WASF1, WDFY2, WDPCP, WDR13, WDR20, WDR24, WDR3, WDR31, WDR41, WDR53, WDR7,
WFDC3, WRAP53, WRAP73, WSB1, WSCD2, XPO1, XPR1, XRCC1, XRCC2, XRRA1, XTBD1, XYLB, YDJC, YIPF3, YIPF4, YKT6, YME1L1, YTHDC1, YWHAE, YWHAZ, ZBED8L, ZBTB37, ZBTB40, ZBTB43, ZC3H12D,
ZC3H15, ZC3H18, ZC3HC1, ZCCHC4, ZCCHC8, ZCCHC9, ZDHHC24, ZDHHC4, ZDHHC6, ZEB2, ZER1, ZFAND5, ZFP1, ZFX, ZKSCAN1, ZMAT3, ZMIZ1, ZMPSTE24, ZMYM1, ZMYM5, ZNF107, ZNF148, ZNF165, ZNF184, ZNF195,
ZNF197, ZNF23, ZNF230, ZNF234, ZNF239, ZNF24, ZNF254, ZNF267, ZNF276, ZNF277, ZNF280D, ZNF282, ZNF283, ZNF30, ZNF300, ZNF32, ZNF335, ZNF337, ZNF35, ZNF37A, ZNF408, ZNF420, ZNF436, ZNF440, ZNF449,
ZNF467, ZNF473, ZNF488, ZNF512, ZNF546, ZNF548, ZNF554, ZNF572, ZNF580, ZNF587, ZNF589, ZNF593, ZNF611, ZNF628, ZNF638, ZNF644, ZNF646, ZNF652, ZNF670, ZNF670-ZNF695, ZNF674, ZNF687, ZNF689, ZNF70, ZNF701,
ZNF702P, ZNF761, ZNF775, ZNF780B, ZNF786, ZNF788P, ZNF79, ZNF805, ZNF81, ZNF813, ZNF823, ZNF837, ZNF92, ZNHIT3, ZP3, ZSCAN12, ZSCAN26, ZSCAN9
